Gene set: madd
Organism: Homo sapiens
Source: Harmonizome dataset GeneRIF Biological Term Annotations
Set type: biological term
Association: gene-biological term associations from literature-supported statements describing functions of genes
Measurement: association by literature curation
MAP-kinase activating death domain. Tumor necrosis factor alpha (TNF-alpha) is a signaling molecule that interacts with one of two receptors on cells targeted for apoptosis. The apoptotic signal is transduced inside these cells by cytoplasmic adaptor proteins. The protein encoded by this gene is a death domain-containing adaptor protein that interacts with the death domain of TNF-alpha receptor 1 to activate mitogen-activated protein kinase (MAPK) and propagate the apoptotic signal. It is membrane-bound and expressed at a higher level in neoplastic cells than in normal cells. Several transcript variants encoding different isoforms have been described for this gene. [provided by RefSeq, Jul 2008] (NCBI Entrez Gene Database, 8567)

Genes (21):
SOS1, RAB3GAP2, TNFSF10, SLC30A8, ETFDH, FADD, TNF, SPI1, MYBPC3, CASP8, TNFRSF10A, ADCY5, MAP3K2, GRB2, AKT1, MAP3K1, SOS2, PROX1, INS, PTEN, MADD
